Organism: Homo sapiens
Source: DisGeNET, curated associations
Class: Pathologic Function

Associated genes (6):
- BDKRB2 (bradykinin receptor B2): score 0.30; CTD; 1 papers
- IL1RN (interleukin 1 receptor antagonist): score 0.30; CTD; 1 papers
- KNG1 (kininogen 1): score 0.30; CTD; 1 papers
- TAC1 (tachykinin precursor 1): score 0.30; CTD; 2 papers
- NR1H4 (nuclear receptor subfamily 1 group H member 4): score 0.30; CTD; 1 papers
- AMN (amnion associated transmembrane protein): score 0.30; CTD; 1 papers

Disease: Extravasation of Contrast Media
UMLS: C0015378
